# HYDRAMETHYLNON

Organism: Homo sapiens
Source: DGIdb

Targets (4):
- AR (androgen receptor): DTC
- ESR1 (estrogen receptor 1): DTC
- NR1H4 (nuclear receptor subfamily 1 group H member 4): DTC
- PPARD (peroxisome proliferator activated receptor delta): DTC
